autosomal recessive nonsyndromic deafness 24
Caenorhabditis elegans, Alliance of Genome Resources disease annotations

An autosomal recessive nonsyndromic deafness that is characterized by prelingual onset with severe to profound, stable hearing loss and has material basis in mutation in the RDX gene on chromosome 11q22.

Identifier: DOID:0110482
Synonyms: autosomal recessive deafness 24; AUTOSOMAL RECESSIVE NONSYNDROMIC HEARING LOSS 24; DFNB24; RDX-RELATED CONDITION
Parent terms: is a autosomal recessive nonsyndromic deafness
Evidence codes: IEA electronic annotation

Associated genes (1):
- erm-1 (Moesin/ezrin/radixin homolog 1): implicated via orthology, IEA based on RDX (Hsa)
